# intracellular copper ion homeostasis

Organism: Xenopus laevis
Source: Gene Ontology annotations
Aspect: biological process
Evidence codes: IEA electronic annotation; ISS sequence or structural similarity

A homeostatic process involved in the maintenance of a steady state level of copper ions within a cell.

Genes annotated directly (2):
- app.L (amyloid beta precursor protein L homeolog): acts upstream of or within, ISS
- sco2.S (synthesis of cytochrome C oxidase 2 S homeolog): acts upstream of or within, IEA

Identifier: GO:0006878
Synonyms: cellular copper ion homeostasis
Parent terms: is a intracellular monoatomic cation homeostasis; is a copper ion homeostasis
